GO term: SUMO activating enzyme activity
Species: Drosophila melanogaster
Database: Gene Ontology annotations
Description: Catalysis of the activation of the proteolytically processed small ubiquitin-related modifier SUMO, through the formation of an ATP-dependent high-energy thiolester bond.
Identifier: GO:0019948
Synonyms: SMT3 activating enzyme; SUMO E1 activator enzyme
Parent terms: is a ubiquitin-like modifier activating enzyme activity
Aspect: molecular function
Evidence codes: IDA direct assay; IEA electronic annotation

Genes annotated directly (2):
- Aos1 (Activator of SUMO 1): contributes to, IDA PMID:35255103
- Uba2 (Ubiquitin-like activating enzyme 2): contributes to, IDA PMID:35255103 | enables, IEA
